Organism: Homo sapiens
Source: Harmonizome dataset TISSUES Text-mining Tissue Protein Expression Evidence Scores (part 1 of 2)
Set type: tissue
Association: protein-tissue associations from automated text-mining of biomedical literature
Measurement: association by text-mining

Genes (4069):
ESR1, ERBB2, BRCA1, PGR, BRCA2, TP53, EGFR, CCND1, AKT1, CDH1, CSN2, ESR2, CSN1S1, ERBB3, IGF1, LALBA, KRT5, PTEN, MUC1, BAX, CASP3, CDKN1A, HRAS, PIP, CTSD,
PRL, PRLR, CD44, AR, INS, ERBB4, MMP9, MTOR, IGF1R, SRC, CDK2, CYP1B1, CD24, CHEK2, ABCB1, PARP1, PLAU, PIK3CA, TGFB1, CYP1A1, MMP2, BIRC5, STAT3, ATM, IGFBP3,
BARD1, KRT14, RB1, MDM2, PALB2, AHR, CDK4, ABCG2, STAT5A, RASSF1, RAD51, EIF3A, ANXA5, CDKN2A, PTHLH, JUN, PTGS2, PCNA, BCL2L1, VEGFA, FASN, CASP8, LTF, FN1, BCL2,
CASP9, TOP2A, TFF1, SMUG1, AREG, KRT8, TYMS, HSP90AA1, HSD17B1, HDAC9, CCNB1, FOXA1, TOP1, AKR1B1, HIF1A, HEATR6, HSD17B1P1, KRT7, SHBG, CASP7, CDKN1B, NOTCH1, TNFSF10, KLK3, NMU,
RAD51C, GRB7, GSTP1, STS, GSTA1, ALB, GSTA2, MFGE8, GSTA4, GNRH1, MYC, GSTA3, VDR, GPER1, EMSY, ARSH, FHIT, CAV1, MKI67, PTK6, PLG, TNF, JAK2, IGF2, PDPN,
GREB1, MIR21, ZEB1, ZHX2, H2AX, EZH2, IGFBP5, RAC3, LEP, FOS, RAC1, SFN, MIB1, MMP14, CA9, H3-7, H3-3B, H3-3A, KRT19, CDK1, TERT, KRAS, HDAC1, SCGB2A2, CXCL12,
HBA2, HBA1, MET, SULT1E1, SLC5A5, NR3C1, MMP11, STAT5B, BECN1, FGFR2, IRS1, IGHV3-30, KRT20, RPS6KB1, NRAS, CD34, ETV4, EPCAM, BRMS1, PPARG, MLH1, BRMS1L, MSH2, GATA3, NME2,
FGF2, TIMP1, CCNE1, WWOX, NME1-NME2, PAK1, TF, CSN3, BCL2L11, SLC2A1, MMP1, XIAP, ALPL, VEGFC, ALPP, DNMT1, CDK6, CTSB, PRKN, ALPG, S100A7, PELP1, TBX1, TIMP2, EIF4E,
DIRAS3, CDH2, PPIG, FGF1, MIR10B, GRB2, TNS1, SNCG, GRP, INSR, ESRRA, CSH1, CHEK1, MMP3, CCND2, ELF5, EIF4EBP1, HSD17B2, TNC, TYMP, CDC25A, SMAD2, ZNF217, SMAD3, CDC42,
CD6, SPP1, TWIST1, CSH2, IL6, YBX1, SDC1, TBX3, DNMT3B, EIF2AK3, CD79A, STAT1, GPX1, IGFBP2, CXCR4, FLT1, AKT2, MAGED2, KLK10, ABCC1, STK11, PXN, ITGA2, CDC25C, MTA1,
KRT18, LOX, HSPA4, CCAR2, GADD45A, SERPINB1, SKP2, ODC1, TGFB2, MAPK3, PTPN11, PRKDC, WT1, CAT, FGFR1, CYP19A1, CTTN, PPP3R1, CHKA, SST, ACTB, SOD2, CCN5, NOTCH4, ACACA,
GAPDH, CSK, ACTG1, TSG101, MMP7, KDR, PPM1D, BCAR3, MAPK8, APOD, ID1, TFAP2A, PLK1, S100A4, NQO1, SMAD4, CTNNB1, KLK5, UIMC1, HSD17B6, EPHA2, CNTN5, LGALS3, BMI1, GHR,
TSPO, GPX4, ELAVL1, NFKBIA, GRPR, SFRP1, SPDEF, HNF4A, SEBOX, DPYD, BCAR1, ETS1, RNASEH2A, LPL, SCD, CRYZ, FASLG, TGFBR2, RAD50, GPX5, HLA-A, COMT, FABP3, MIR221, F8,
RET, HGF, TOX3, DHFR, NCOA3, AZGP1, CD4, FOSL1, SERPINE1, PTPN12, PHB2, BRIP1, KLK6, NRG1, IGFBP1, NCOA1, RARB, ZNF703, F2, DNTT, MX1, NCOR1, ILK, HIC1, PTH,
AKR1C3, DIABLO, CEBPD, DECR1, ZEB2, GH1, CCND3, TYRO3, SP1, AGR2, TXN, SULT2A1, WNT1, CASP6, BUB1B, NCOA2, MUCL1, BIRC2, CYP1A2, DNAH8, AURKA, THBS1, PTPRD, ABCC3, PHB1,
MTA3, BCAS1, RALA, XRCC3, SNAI1, MMP13, LYZ, HDAC6, NKX2-1, TFRC, TFAP2C, AKT3, PTPA, HBEGF, PKN1, CALCA, ENO2, GLB1, ALK, TRIM25, FGFR4, MTDH, AIFM1, MCRIP2, RARS1,
CTSS, GART, AKR1C2, CD68, CLDN4, SCN10A, MAPK14, MUC4, CARM1, LGALS4, NUCLEOLIN, RARA, FGF4, WNT5A, IL2, CXCL8, CISH, BSG, XRCC1, PRDX5, CLDN7, WWP1, RELA, MRE11, RAD51B,
CTCF, FADD, INPP4B, SULT1A1, IL1B, CALM1, CALM2, CALM3, CREB1, SYP, PIN1, TGFBR1, FOXM1, SCGB1D2, TENM4, CCN6, NEK2, BAG1, CEACAM6, CHGA, ELF3, MSH6, CUL4A, SPHK1, CCN1,
SIRT1, FTH1, LONP1, UGCG, CSF1R, GSTM1, PRRC2A, ZNF350, FSCN1, GPAT4, NME1, HPGDS, BIRC3, BTC, TRAF4, MUC2, TGFB3, CD86, PTER, RERG, HMGA1, HPSE, FGF3, IGF2R, OXTR,
PDZD4, DLX4, CLU, RCC1, MIR222, LPO, F3, SAFB, PLAT, SREBF1, TNFRSF11B, FTL, CYTIP, GSN, CTNND1, CLDN3, WNT3A, EGR1, LEPR, RPS6, G6PD, KLK14, AKR1C1, RBBP8, AURKB,
IRS2, CEACAM1, NDRG1, IDH2, TBX2, APOBEC3B, EZR, AFP, PROM1, CYP2D7, TAP1, PKM, SLC2A12, PTTG1, GSTM2, TK1, MIER1, UBE2C, CYP27B1, COPS5, HMGA2, FANCD2, KDM1A, NRG2, BTN1A1,
CREBBP, TIMP3, CYP2D6, CCNE2, SOX2, SERPINB5, TACC1, GDF15, AXL, ANKRD11, HSP90B1, CST6, SCGB3A1, MAPK9, GSK3B, WNT10B, TUBA1A, ANXA1, PMS2, HDAC3, CLDN1, CDC25B, ING1, NEDD9, DDIT3,
MYB, MSN, RNF115, SPARC, GRN, UGT1A1, ACP3, PTPN1, MIR17, PLEKHB1, GLI1, PGRMC1, FGF7, ABCC11, ATP2C2, CCN2, POR, KAT2B, TENM2, ST14, HOXA5, NANOG, FBXW7, LARS1, ATF3,
CCNA2, IDH1, CEBPB, WNT7B, JAK1, YY1, SNAI2, NF1, ARHGAP5, RRAS, STMN1, WNT2, SKP1, H4C3, H4C2, H4C1, H4C6, H4C5, H4C4, H4C12, H4C11, H4C9, H4C8, H4C15, H4C14,
ID4, ARL17B, NBR2, H4C13, H4C16, MAP3K1, TIMM13, RBP1, C1QBP, PTPN3, XRCC6, GAB2, CHMP2A, POMC, NRG3, XBP1, CUL1, LIF, HSD11B2, ADAM12, HNMT, HOXB13, MIR210, GET4, RECK,
CDH13, EBAG9, IBSP, BNIP3, CTRL, SMPD3, THRSP, CSF1, NHERF1, HSF1, ASXL1, TMX2, CARD17P, NFIB, SLC30A4, S100P, CDX2, MAPT, SEPTIN9, MBTPS1, SARS1, HSD3B1, MAP1LC3B, CDKN1C, SLC39A6,
CEL, CD82, AK6, HUNK, LATS1, VEGFD, EIF3E, HLA-B, DLC1, EEF1A2, RRAS2, NCOR2, TPD52, PLIN2, HPR, FBXO17, PLEK, MTA2, TJP1, FOLR1, TRPS1, MGAM, SAFB2, TRERF1, ENO1,
DAB2, ATG5, PEBP1, PDGFRB, PDCD4, KMT2A, CSF2, DVL1, ALDH3A1, ANXA2, PDPK1, FOLH1, JAG1, ARID1A, PTN, B2M, ETS2, HPGD, DDR1, SYK, ENPP2, MAP4, HDAC2, ATG7, MUC6,
NPM1, RB1CC1, MIR203A, DDX5, PIDD1, SLC16A3, TGM2, PCCA, GJA1, MAP2K1, FCGRT, TOPBP1, CSF3, NOTCH2, MCM7, GHRH, MAPK1, SMARCA4, VCL, APAF1, CASP2, SUZ12, KLF4, MYBL2, LRP6,
SLC35A2, RPSA, ID2, NOTCH3, CCNA1, NCAM1, NAT1, LCN2, HSPB1, SFRP2, TOP3A, ICAM1, DACH1, AGO2, EFNA1, CXCL14, EPHB4, NOTCH2NLA, CALCR, BIN1, GRB14, FGFBP1, SRY, SLC16A4, GLCE,
NRIP1, ACLY, ADAM28, E2F4, FYN, JUND, ADAM17, CDC6, RUNX2, AMD1, CDK7, CALR, ATF4, KISS1, CYP24A1, CBL, KRT17, TP73, SRD5A2, IRF1, AXIN1, ENG, PAX8, DDX17, HK1,
LYVE1, KLK2, CYP4Z1, CDH11, UBE2H, FBLN1, PMM2, QSOX1, MUC5B, FEN1, BTG2, KLF5, ATP2C1, KPNA1, SHMT1, CASP10, SCGB1D1, AXIN2, RELB, ARNT, DAPK1, KLK1, ADAMTS2, RNF11, TICAM2,
ST6GALNAC1, PPARA, FGD1, FOXC1, SSTR2, DICER1, WEE1, DBH, BBC3, S100A14, MMP12, MTHFR, TENM1, PTCH1, KEAP1, SRSF1, PRMT2, PER1, COL18A1, YES1, SOCS3, MIR145, SDC2, DPH1, ALCAM,
IQGAP1, ADAM9, MGAT5, STC1, SULF2, LGALS3BP, PLAUR, MST1, TIAM1, UGT2B15, PBK, NF2, CLDN6, TNFSF11, VWF, ITGB4, CASR, E2F1, ZBTB10, RUNX3, MIEN1, MELK, PLD2, BUB1, S100A8,
S100A2, SATB1, SIX1, IL1A, GJB2, HOXD10, ESPL1, ZNF135, PER2, FOXP2, HK2, PIGR, CXCL1, RDX, EEF2, SOX4, CYP2B6, LMTK3, GNRHR, MIR31, RAD9A, KPNA2, RAD21, MDM4, UGT1A8,
PTMS, IGF2BP1, LDHA, NR5A2, RAB25, OSM, UGT1A5, ITGB3, SMARCE1, ATR, CYP3A4, CDC20, TFF3, MIR26B, SOCS2, MMP10, TOP2B, BMP6, KHDRBS1, GPI, ST13, DGAT1, ANK1, EPOR, CACNA2D2,
SPHK2, UXT, PCGF2, PAEP, CYP26A1, VAV2, EIF3H, BHLHE40, RHBDD2, FOXO1, MRPL39, UGT1A4, KLF10, EIF4G1, IFNA1, ACD, MAD2L1, THRA, PTGER4, WDR20, PML, SLC25A43, NFE2L2, FSCN3, HOXA1,
PI3, ERCC2, CA12, MIR146A, UGT1A9, CUX1, LIMK1, LOXL2, CTSC, BCL2L12, KDM4A, KMT5C, IGFBP7, PRIMA1, CSE1L, LZTS1, TCF7, UGT1A3, BIK, FOXP3, UGT1A10, CTSL, MNX1, ST8SIA1, CCL5,
GNAS, NSD3, CDA, HAS1, NRP1, LRP5, FSCN2, FOLR2, NUPR1, ACSM1, PPP2CA, NBR1, MSLN, MRTFA, CITED4, PTPRG, ZNF365, FXYD3, SCUBE2, LSP1, EGLN2, TNFRSF1A, ARHGAP1, XRCC2, PLAC1,
RHOB, SP3, LEF1, BCAS3, INSIG1, TBP, MAD2L1P1, LGALS7, KIF14, MT1E, EPHB6, CTCFL, PTS, FAXDC2, ASPH, CCL2, MTAP, SGK1, CRP, RPTOR, MIR148B, MACROD1, S100A9, GSR, NR1I2,
DDX21, FOXC2, DCN, ALDH1A1, SCGB2A1, SPAG9, RAD52, RRM2, WASF3, P4HB, JUP, BNIP3L, LIN28B, HP, MECOM, GZMB, GUSB, TCF7L2, KAT7, MB, FLT4, ST3GAL1, VIM, NFIC, SLC30A2,
PDGFB, MGP, RAC2, PEPD, PFN1, DKK1, CASP4, TSC2, STC2, LAP3, GAS1, MMP17, MYBL1, SCRIB, IARS1, MIR183, RAP1A, TOB1, NAT2, BLID, CDKN2B, TACC2, AKR1C4, LIMD1, BCAS4,
RAD51D, SET, PTPN13, EREG, CFLAR, BGLAP, SRA1, UGT1A7, RNF41, TG, XPO1, SHH, UBR5, NUMB, ZFHX3, ITGB1, FHL2, SPAM1, ARID4A, ST6GALNAC2, FANCF, FLNA, XPC, LGALS1, SELE,
UBE2S, FKBP4, MPIG6B, EDNRB, SELENOS, SULF1, CDK12, RBM5, FRZB, CRABP2, EEF1A1, UBE2B, HUS1, MYCL, ATF2, FABP7, B3GAT2, CCR4, SAA1, ERH, UGT1A6, ZNF652, RPL19, SPINT1, TGM1,
CTBP1, STAT6, TLR4, BAK1, ANTXR1, TFPI, HMOX1, LAMTOR5, OCLN, WNT6, FAP, PIK3CB, PDCL2, PRNP, EIF2S1, ATP2B2, CRK, RTN4R, BAP1, MAP2, CCNC, ERP29, CASP14, PEBP4, SIRT3,
EP300, ENDOG, DDX19B, PRDX1, EPB41, TP63, RNASEL, NBPF10, CERS2, WWTR1, MAGEA3, FURIN, HTATIP2, UGT2B11, ACE, NFIX, MID2, ITGA6, HPX, MRPL36, KDM4B, TPH1, YWHAZ, MVP, SMYD3,
RNASE1, DAXX, HLA-C, KLK8, TYR, IMPACT, B4GALT1, PSMC6, CD59, ARHGAP35, PKLR, KLK13, MACROH2A1, CHRFAM7A, PHLDA1, FGF8, MCM3, SERPINB6, MRPL19, MMP19, IKBKE, UGT2B7, CST4, MGST1, KDM5B,
RPS6KB2, GMNN, SMAD7, REL, RBPJ, ERCC1, UBE3A, CCNB2, CRYAB, LAMB2, ING4, CDCP1, CCNG2, UGT2B17, UBE2K, TRH, CIP2A, ACSS2, THEMIS2, E2F3, ALOX5, GRB10, ESRRG, NRG4, RPLP0,
SIAH2, TPM1, NDRG2, CD36, MIR100, SERPINC1, PDZK1, ERAS, CP, CEACAM5, PPID, GHRL, DNASE1, HAS2, RASD1, ERLIN2, NDUFA5, BHLHE41, DKK3, SRPRB, CDR2, BACH1, PTGS1, ABCB4, PARP2,
STARD3, MAP2K3, ROBO1, GPR139, GOT2, GLI2, CLSPN, PYGM, CLEC2A, CDC37, APPL1, PPP1CA, HNRNPC, MRAP, UGT2B10, BCL6, TRIM44, GC, SLC30A1, NME3, ZFYVE9, CUL3, LRPAP1, PPIA, MED1,
CENPF, DES, YAP1, DDB2, VIP, LATS2, KMT2B, NME4, ABCC5, CDH5, GSDME, DCTPP1, CD151, MIR93, S100A6, GPNMB, MCM2, SIAH1, PPP2R1B, C3, AHRR, TAF2, HMGB1, NR2F2, PYHIN1,
ANGPTL4, MYEOV, TXNRD1, MCAM, RHOBTB2, SNN, MMP26, TTR, ARF6, TNFRSF10B, MAP2K4, CIB1, ORAI3, IL4, OGT, PUM1, POSTN, ASH2L, MAP3K20, IGFBP6, GGT1, ATAD2, PPFIA1, CDT1, RPS23,
SULT1A2, TNFRSF11A, PRMT6, TXNIP, ANG, GGH, SQSTM1, DAG1, NUMA1, PIAS3, HSPA8, RAPH1, TPX2, EML4, C19orf48P, PRMT1, CD9, MRPS30, FGFR3, DROSHA, TRPC6, H2BC7, H2BC4, F10, SULT2B1,
DNMT3A, BMP2, DNM2, RRM2B, CILK1, DCPH1, KLK4, CCNG1, PA2G4, POU2F1, PSPC1, SIRT2, SCARB2, CASP5, GCG, NCOA6, ADIPOR1, THRB, RACK1, KRT15, OGG1, TXNL1, INSC, RNF146, MPO,
RAB6C, NOG, MECP2, CBFA2T3, NDUFAF4, LUM, SMARCA2, PKD1P6, PGK1, PABPC1, MIRLET7B, AMBP, EPO, L1CAM, IFNB1, BANP, ZBTB7A, TNFRSF10A, H2BC26, H2BC18, IKBKB, BUB3, SCARB1, CPEB1, H2BC9,
ATG12, USF1, H2BC5, ZGPAT, STARD13, SALL4, GFAP, TKTL1, PLEKHF2, PLCG1, EGLN3, SMO, ECM1, CLCA2, TRAF3, H2BC1, CFH, BABAM1, ETV6, PLIN1, CYP17A1, LYN, NELFB, RXRA, PRKCE,
SMPD2, HSPD1, CKS2, HOXB7, RHAG, ASPN, VMP1, NFIA, WNT3, FGF10, VWA5A, ADAM10, ZNF410, TTK, FUT4, AKIP1, NGF, ADAM15, SERPINB3, PIK3C3, OVCA2, DNAJC12, PRSS50, CCDC88A, SDHB,
BMP7, CXCL3, PGF, ANGPT2, ITGAM, IGFALS, HBP1, KIF11, LASP1, B3GAT1, IL11, MGMT, PLA2G1B, EFS, B4GALT6, KLK11, NT5E, CITED2, LIG4, LDLR, DDX53, ALOX12, JAK3, APC, MRPL40,
LCK, GABRP, UPP1, EEF2K, RBL2, DSP, ERCC4, MT1G, PSMC4, PYGB, TLR2, BCCIP, USP28, BCAS2, AGR3, CSTA, SERPINB9, NR1D1, SLCO2B1, ORAI1, NAMPT, RAD54L, HMGCR, MYL9, XDH,
ITIH5, WIF1, MMUT, PRDM14, IL24, RASA1, DUSP6, RNF8, FOXQ1, FRK, FCGR1A, SEMA3B, NBL1, SDC4, KITLG, NR2F6, IRF6, DCD, CSNK1E, NR0B1, SLC2A8, LIG1, P4HTM, MCM5, PLP2,
RUVBL1, PTPRF, PLAAT4, UBE2N, ZNF224, GPC3, ADAM23, MLLT1, ARL2, EPSTI1, NOVA2, GPX3, SEL1L, NUCKS1, CD55, PYGL, PLK2, USF2, BOC, GSTT4, TP53AIP1, NPTN, GSTT1, PTPN14, WNT10A,
HGFAC, MDH1, TNKS, CTSA, ERN1, POLDIP3, TP53INP1, CXCL10, G3BP1, MIR27B, EMP1, SUMO3, KDM4C, GRAP2, RAB3D, PFKM, RPS6KA1, E2F5, PPARD, BCL2L2, RHOXF1, GDF3, HYAL2, ANGPT1, TEK,
ANP32CP, CA2, CGB3, BLTP2, GINS2, PRC1, CGB8, UBE2A, PLPP5, ABCF2, CD46, PSG5, UGT2B4, MOGS, PRKAR1A, PTPRT, RUNX1, NAPSA, RPS27A, LRIG1, HYAL1, CYP4X1, UHRF1, RAD17, IFNA2,
PLAG1, CDKN3, PSMD10, NBN, SERPINB2, CCAR1, SMURF1, PLK4, CYP2E1, LHCGR, SASH1, H2AC18, H2AC19, MIR19A, CA4, SLC6A7, CD40, ZYX, AMPH, PHGDH, ANXA6, ST18, TERF1, GLS, RNF31,
PLIN3, PRDX3, FAT1, GLO1, HECTD3, TP53BP1, H2AJ, GPAM, MAD1L1, CAPN2, SDF4, SOX9, HNRNPL, TGFA, NUP88, PRDX6, PCYT2, KISS1R, SPRY1, TTC4, LOXL4, H2AC17, TTC9, GLS2, FOXO3,
H2AB2, EDNRA, ELANE, MAF, SUMO2, IPO7, RSPO1, H2AC11, KCNAB2, SOCS4, PKD1, SLC49A4, DLK1, BST2, NDUFAB1, CKAP5, PRDX2, SLC25A16, PROS1, PPP1R13B, ID3, VHL, ENAH, GGT2P, EBF1,
TLK2, SEPTIN5, ARHGAP18, CGB7, MDH2, DYNLRB2, NTHL1, GIPC1, SLC4A7, STAB2, TIGAR, F8A1, F8A2, BCL10, PERP, MAP3K5, CENPE, POU4F2, NINL, TNFRSF12A, CGB5, MSX2, CRIPTO, HELB, ANPEP,
MYH11, PPP1CB, NEDD4, MIR107, SCGB1A1, MDC1, EFNB1, CDK9, SEC14L2, RRM1, TRPM7, ASAH1, CD2BP2, PGC, PSMD7, CAST, GTPBP4, CDC7, CYP2S1, EPHA3, IL10, H2AC20, HFE, ELK3, UQCRH,
TNS4, WNT5B, KIF25, HPRT1, ADCY2, ANXA4, CA6, PNLIP, SERPINA6, BMP4, UBC, SDHA, DUSP3, GAST, ITGB8, SELENOW, PSEN2, CIZ1, KIF22, MC1R, PSG9, TM4SF1, RLN1, TFF2, BAG4,
FUS, RABL6, PTPRC, PRDM2, ROS1, RICTOR, CALB2, AKR1B10, TFDP1, ARRB1, CCNH, API5, MDK, FKBPL, BMPR1A, DLGAP4, EPHA10, HOXB9, LIMA1, MRI1, NTS, SERPINA4, MX2, IL3, MSMB,
HNRNPA1, PRIM1, ZKSCAN7, NPRL2, STARD10, CBS, FANCA, CSNK2A1, TRADD, SLC5A7, RSF1, PPP1R12A, REPS2, VASP, TMEM259, HNRNPDL, GLI3, SFRP4, EGR3, SLC7A5, MMP16, ZFP82, RLIM, TAGLN, RHEB,
DPAGT1, IFITM1, MIF, SF3A1, HJURP, PSPHP1, ATF6, CTDSPL, PPP1R13L, PIK3R1, CHFR, ARHGEF1, BEX2, CCN4, GGPS1, IGFBP4, CLIC1, HUWE1, GSTO1, LCOR, DNAJC6, LIG3, ACVR1B, SACK1A, HBB,
SEC14L1, RARRES1, SCD5, HSPA5, TCN1, CADM1, NFYA, PPP2CB, CYP2C9, GPC1, ARHGDIA, GHRHR, ACKR5, PAX2, H2AC14, H2AC7, CDK8, MARK3, MCPH1, H2AC12, CBX5, PYCR2, BCKDHB, FUT2, SCX,
PRF1, TCF4, BEX1, MACROH2A2, NGFR, M6PR, MLANA, NLE1, HPN, RINT1, VCAM1, ZDHHC7, H2AB1, H2AZ2, GEN1, SLK, HDAC8, KLKB1, SERPINA1, PRG1, IER3, NOS3, PDGFD, GREM2, NPY,
EEF1A1P6, TYK2, PYCR3, PPP2R2B, CBR3, F11R, PNCK, OPLAH, FANCI, NCOA4, TPI1, CHSY3, UBB, CAPNS1, PDCL, SLC31A1, EDN1, PDZK1IP1, SLC44A1, BBOX1, KLK12, CSTF1, H2AC8, H2AC4, ITGA5,
HMBS, MS4A1, CSPG4, PDGFRA, F9, PRKD1, MUTYH, LYPD3, HLTF, NEK3, SMPD1, PLAGL1, RAB31, PARD6G, SRF, NOP16, HOXC6, DSCR8, MIR96, SPTA1, CCL20, MAPK6, CLIC3, NMI, MSI1,
SSTR5, CRKL, PARD6A, FICD, PADI2, EN2, AP2B1, SLC29A1, CXCR1, CBR1, YPEL3, DDIT4, VEGFB, CCT8L1P, CCT8L2, UVRAG, RPS6KA5, TADA3, LARP1, PPP4C, GDPD5, MMP25, CYP3A43, SAT1, OSMR,
PLA2G2A, DDHD2, C5AR1, POLD3, LGMN, DVL3, NPS, LIMD2, MTSS1, SMOX, PYGO2, PGAP3, RNF168, PTGES, ACHE, HSD17B12, TCEANC, DNAH17, KLHL27, CEACAM19, SHTN1, MRPL20, SUSD3, RPAP1, COL20A1,
FAM43A, FAM228A, CWF19L2, HOXA10, FTO, HSP90AB1, BLTP1, FANCC, CERS6, A1BG, TLR9, ITGB6, MNT, MMP8, FBXO42, HS3ST2, CCNDBP1, PLXNB1, CSMD1, RIPK4, TSKU, ABCC2, OSGIN1, SLC25A26, DBF4,
VCP, CA1, NDUFS7, GHSR, WNT8A, ISG15, METTL6, PPP1CC, UFSP1, MT2A, GPANK1, SPSB1, ARHGDIB, PMS1, MN1, AGTR1, MEN1, PSMA1, ZNF451, KHSRP, CLDN2, BRF1, SELP, SUV39H1, STXBP6,
HNRNPK, CCR7, ETV3, HIPK2, KRT75, STAT2, ALDH1A3, PPP5C, ANKRD30A, TMEM97, CCR5, CAMK2B, CTSK, FOXP1, JMJD1C, EFNB2, DUSP4, WFDC2, USP15, GRHL2, PEG10, MARK2, KIFC3, RPS9, PPP3CA,
CASC3, CRY1, MMP28, SLC16A1, RPL29, GAS6, PLK3, MIR22, ATP1B2, BRD7, SH3RF1, RBM3, THOC1, APOBEC3A, RLN2, PTPRJ, SYNE1, TNK2, IDO1, BEX3, POT1, HOXC12, TAC1, MTHFD2, AMACR,
FRAT1, DVL2, TRIM24, UBE2I, CUL5, SND1, SMARCB1, AMH, CERS4, MTHFS, SELL, FOSB, GTF2E2, WBP2, NR0B2, PIK3R2, PIK3R3, NR4A1, PADI4, LDLRAD1, SOS1, PTPN6, BCAP31, MRPS7, PTTG1IP,
NTSR1, HDAC4, THY1, GPX2, DIO2, TES, MIR25, BTG3, FDPS, RBBP4, SLC1A5, DYRK1A, GP5, MRC2, UPRT, PTK2, TRPV6, NUSAP1, RIPK1, SLC6A14, MED30, TNFRSF10D, HMG20B, HNRNPAB, MRPS15

Gene list: breast
The fore or ventral part of the body between the neck and the abdomen. (BRENDA Tissue and Enzyme Source Ontology, BTO_0000149)
